Organism: Homo sapiens
Source: Alliance of Genome Resources disease annotations
Evidence codes: IAGP association of genotype and phenotype; IEA electronic annotation; IMP mutant phenotype

Associated genes (1):
- VDR (vitamin D receptor): implicated, IAGP PMID:24859502; IMP PMID:24693968; IAGP PMID:25201466; 2 more | implicated via orthology, IEA based on Vdr (Rno)

Disease: vitamin D-dependent rickets type 2A
A vitamin D-dependent rickets that is characterized by abnormally high levels of calcitriol and that has material basis in mutation in the gene encoding the vitamin D receptor (VDR) on chromosome 12q.
Identifier: DOID:0080884
Synonyms: generalized resistance to 1,25-dihydroxyvitamin D; HVDRR; hypocalcemic vitamin D-resistant rickets; PDDR IIA; Pseudovitamin D-Deficiency, Type IIA; rickets-alopecia syndrome
Parent terms: is a autosomal recessive disease; is a vitamin D-dependent rickets
